Disease: pyridoxine-dependent epilepsy
Species: Caenorhabditis elegans
Database: Alliance of Genome Resources disease annotations
Description: An epilepsy that is characterized by intractable seizures within the first weeks to months of life that are not controlled with antiepileptic drugs but respond both clinically and electrographically to large daily supplements of pyridoxine.
Identifier: DOID:0080768
Synonyms: EPD; PDE; pyridoxine dependency; pyridoxine dependency with seizures; pyridoxine-dependent seizures; vitamin B6-dependent seizures
Parent terms: is a autosomal recessive disease; is a early-onset epilepsy
Child terms with annotated genes: early-onset vitamin B6-dependent epilepsy 4 (1); early-onset vitamin B6-dependent epilepsy 1 (1)
Evidence codes: IEA electronic annotation

Associated genes (1):
- alh-9 (Putative aldehyde dehydrogenase family 7 member A1 homolog): implicated via orthology, IEA based on Aldh7a1 (Mmu), aldh7a1 (Dre)

Further genes annotated to more specific terms (1):
- F09E5.8 (Pyridoxal phosphate homeostasis protein)
